Organism: Mus musculus
Source: CellMarker 2.0
Tissue: Adrenal gland
Condition: normal

Marker genes (2):
- Cd209a (CD209a antigen): experiment (PMID 34493726)
- Cd209c (CD209c antigen): experiment (PMID 34493726)

Cell type: M2 macrophage, Adrenal gland
Cell Ontology: CL:0000890
Papers: Single-nuclei transcriptomes from human adrenal gland reveal distinct cellular identities of low and high-risk neuroblastoma tumors. Nature communications 2021 (PMID 34493726)
